# mitochondrial respiratory chain complex assembly

Organism: Mus musculus
Source: Gene Ontology annotations
Aspect: biological process
Evidence codes: IBA biological aspect of ancestor; IEA electronic annotation; IMP mutant phenotype; ISO sequence orthology

The aggregation, arrangement and bonding together of a set of components to form a mitochondrial respiratory chain complex or between respiratory chain complexes to form high-order structures.

Genes annotated directly (7):
- AU015836 (expressed sequence AU015836): involved in, IEA
- Chchd7 (coiled-coil-helix-coiled-coil-helix domain containing 7): involved in, IBA
- Chchd4 (coiled-coil-helix-coiled-coil-helix domain containing 4): involved in, IMP PMID:26004228; IEA; ISO
- Aifm1 (apoptosis-inducing factor, mitochondrion-associated 1): involved in, IMP PMID:26004228; ISO
- Tfam (transcription factor A, mitochondrial): acts upstream of or within, IMP (occurs in heart) PMID:11259653
- Immp2l (IMP2 inner mitochondrial membrane peptidase-like (S. cerevisiae)): acts upstream of or within, IMP PMID:21824519
- Oma1 (OMA1 zinc metallopeptidase): involved in, IMP PMID:26365306

Further genes annotated to more specific terms (98):
Ecsit mt-Nd2 Ndufa6 Ndufaf8 Higd1b mt-Nd5 Cox16 mt-Nd4 Sdhaf4 Dmac1 Nubpl Sdhaf2 Uqcc3 Cox18 Ndufaf4 Eif2ak3 Ndufs2 Tmem70 Ndufaf1 Ndufs8 Ttc19 Coa8 Higd2a Eif2s1 Sdhaf1
Taco1 Ndufs5 Lyrm2 Tmem186 Gm55359 Ndufaf2 Cep89 Atp5f1d Uqcrc1 Ndufaf3 mt-Nd1 Higd1c Tmem126b Coa6 Atpaf1 Uqcc2 Timm21 Smim20 Ndufaf7 Cox17 Stmp1 Fastkd3 Pnkd Coa3 Mtln
Ndufc2 Ociad2 Lyrm7 Coa5 Fmc1 Coa4 Ndufs1 Ndufaf5 Tmem223 Dmac2 Ndufs7 Uqcc6 Sdhaf3 Ndufs6 Foxred1 Atp23 Pet100 Slc25a33 mt-Nd6 Ndufaf6 Acad9 Cox7a1 Uqcc5 Cmc1 Cox14
Ndufs3 Timmdc1 Cox11 Cox20 Higd1a Oxa1l Rab5if Uqcc1 Atpaf2 Uqcc4 Pet117 Ndufs4 Cox7a2l Coa7 Atf4 Cox19 Tmem242 Tmem126a Sco1 Surf1 Sco2 Ndufa13 Bcs1l

Identifier: GO:0033108
Parent terms: is a protein-containing complex assembly; part of mitochondrion organization
Child terms with annotated genes: mitochondrial respiratory chain complex I assembly (40); mitochondrial proton-transporting ATP synthase complex assembly (8); mitochondrial respiratory chain complex IV assembly (30); mitochondrial respiratory chain complex III assembly (13); mitochondrial respiratory chain complex II assembly (4); mitochondrial respirasome assembly (12)
